Organism: Homo sapiens
Source: Harmonizome dataset GO Biological Process Annotations 2015
Set type: biological process

Genes (7):
BDNF, CTNNA1, KCTD11, NF1, TGFB1, TP53, VAX1

Gene list: negative regulation of neuroblast proliferation
Any process that stops, prevents, or reduces the frequency, rate or extent of the proliferation of neuroblasts. (Gene Ontology, GO_0007406)
Link: http://amigo.geneontology.org/amigo/term/GO:0007406
